Organism: Homo sapiens
Source: Harmonizome dataset TISSUES Text-mining Tissue Protein Expression Evidence Scores
Set type: tissue
Association: protein-tissue associations from automated text-mining of biomedical literature
Measurement: association by text-mining

Genes (14):
- GPR34 (G protein-coupled receptor 34)
- MIR26B (microRNA 26b)
- S100A7 (S100 calcium binding protein A7)
- IQGAP1 (IQ motif containing GTPase activating protein 1)
- SSTR1 (somatostatin receptor 1)
- TJP1 (tight junction protein 1)
- MIR21 (microRNA 21)
- ERBB2 (erb-b2 receptor tyrosine kinase 2)
- ANXA2 (annexin A2)
- CLDN1 (claudin 1)
- CLDN7 (claudin 7)
- ERBB3 (erb-b2 receptor tyrosine kinase 3)
- CDH1 (cadherin 1)
- CASP8 (caspase 8)

Set: nci-n87 cell
NCI-N87 is a gastric carcinoma cell line derived in 1976 by A. Gazdar and associates at the National Cancer Institute from a liver metastasis of a well differentiated carcinoma of the stomach taken prior to cytotoxic therapy. The tumor was passaged as a xenograft in athymic nude mice for three passages before the cell line was established. (BRENDA Tissue and Enzyme Source Ontology, BTO_0003053)
